MYB88 (AT2G02820) (part 2 of 3)
Arabidopsis thaliana, AGRIS AtRegNet

DAP-seq targets, PMID 27203113, continued:
AT3G07890, AT3G07910, AT3G08520, AT3G08570, AT3G08640, AT3G08680, AT3G08740, AT3G08750, AT3G08762, AT3G08810, AT3G08840, AT3G08870, AT3G08885, AT3G08910, AT3G08960, AT3G09000, AT3G09035, AT3G09060, AT3G09080, AT3G09100, AT3G09130, AT3G09180, AT3G09440, AT3G09450, AT3G09470,
AT3G09490, AT3G09540, AT3G09550, AT3G09580, AT3G09590, AT3G09620, AT3G09750, AT3G09850, AT3G09915, AT3G10020, AT3G10030, AT3G10100, AT3G10114, AT3G10180, AT3G10210, AT3G10300, AT3G10350, AT3G10470, AT3G10610, AT3G10720, AT3G10760, AT3G10810, AT3G10986, AT3G11130, AT3G11150,
AT3G11210, AT3G11285, AT3G11310, AT3G11380, AT3G11420, AT3G11580, AT3G11590, AT3G11591, AT3G11600, AT3G11630, AT3G11680, AT3G11690, AT3G11850, AT3G11930, AT3G11960, AT3G11964, AT3G12030, AT3G12150, AT3G12170, AT3G12180, AT3G12260, AT3G12320, AT3G12420, AT3G12440, AT3G12470,
AT3G12590, AT3G12650, AT3G12685, AT3G12710, AT3G12835, AT3G12870, AT3G12900, AT3G12910, AT3G12981, AT3G13140, AT3G13180, AT3G13210, AT3G13226, AT3G13227, AT3G13280, AT3G13420, AT3G13433, AT3G13560, AT3G13660, AT3G13680, AT3G13700, AT3G13780, AT3G13800, AT3G13910, AT3G13980,
AT3G14060, AT3G14067, AT3G14120, AT3G14190, AT3G14240, AT3G14280, AT3G14380, AT3G14670, AT3G14710, AT3G14960, AT3G15040, AT3G15090, AT3G15110, AT3G15180, AT3G15200, AT3G15220, AT3G15357, AT3G15530, AT3G15570, AT3G15585, AT3G15650, AT3G15670, AT3G15680, AT3G15800, AT3G15860,
AT3G16175, AT3G16280, AT3G16330, AT3G16415, AT3G16530, AT3G16660, AT3G16750, AT3G16940, AT3G17030, AT3G17090, AT3G17120, AT3G17130, AT3G17140, AT3G17460, AT3G17520, AT3G17550, AT3G17640, AT3G17670, AT3G17710, AT3G17780, AT3G17800, AT3G17890, AT3G17900, AT3G17920, AT3G17950,
AT3G17998, AT3G18050, AT3G18145, AT3G18170, AT3G18190, AT3G18230, AT3G18235, AT3G18240, AT3G18360, AT3G18720, AT3G18760, AT3G18800, AT3G18930, AT3G18940, AT3G18950, AT3G19010, AT3G19055, AT3G19100, AT3G19120, AT3G19230, AT3G19235, AT3G19240, AT3G19274, AT3G19300, AT3G19340,
AT3G19370, AT3G19440, AT3G19480, AT3G19540, AT3G19595, AT3G19680, AT3G19780, AT3G19900, AT3G19910, AT3G19920, AT3G19940, AT3G19950, AT3G19970, AT3G20085, AT3G20150, AT3G20155, AT3G20370, AT3G20510, AT3G20640, AT3G20700, AT3G20730, AT3G20850, AT3G20978, AT3G21050, AT3G21100,
AT3G21140, AT3G21215, AT3G21290, AT3G21310, AT3G21320, AT3G21351, AT3G21352, AT3G21470, AT3G21475, AT3G21481, AT3G21490, AT3G21610, AT3G21660, AT3G21690, AT3G21781, AT3G21790, AT3G21900, AT3G21933, AT3G21937, AT3G21940, AT3G21965, AT3G22022, AT3G22160, AT3G22183, AT3G22290,
AT3G22430, AT3G22450, AT3G22690, AT3G22810, AT3G23160, AT3G23270, AT3G23360, AT3G23450, AT3G23480, AT3G23600, AT3G23605, AT3G23660, AT3G23750, AT3G23770, AT3G23840, AT3G23860, AT3G23900, AT3G23940, AT3G24030, AT3G24180, AT3G24190, AT3G24200, AT3G24210, AT3G24230, AT3G24460,
AT3G24518, AT3G24600, AT3G24670, AT3G24760, AT3G24780, AT3G24850, AT3G25190, AT3G25240, AT3G25270, AT3G25577, AT3G25700, AT3G25750, AT3G25790, AT3G25795, AT3G25805, AT3G25840, AT3G25870, AT3G25950, AT3G26070, AT3G26110, AT3G26115, AT3G26130, AT3G26235, AT3G26240, AT3G26390,
AT3G26510, AT3G26580, AT3G26610, AT3G26760, AT3G26770, AT3G26890, AT3G26950, AT3G26990, AT3G27050, AT3G27090, AT3G27110, AT3G27180, AT3G27240, AT3G27250, AT3G27270, AT3G27410, AT3G27415, AT3G27590, AT3G27800, AT3G27825, AT3G27870, AT3G27910, AT3G28330, AT3G28350, AT3G28370,
AT3G28412, AT3G28580, AT3G28640, AT3G28690, AT3G28705, AT3G28780, AT3G28820, AT3G28840, AT3G28880, AT3G28990, AT3G29078, AT3G29150, AT3G29156, AT3G29195, AT3G29240, AT3G29255, AT3G29260, AT3G29310, AT3G29375, AT3G29410, AT3G29430, AT3G29550, AT3G29635, AT3G29636, AT3G29725,
AT3G29739, AT3G29776, AT3G29779, AT3G29786, AT3G29800, AT3G30212, AT3G30218, AT3G30280, AT3G30380, AT3G30390, AT3G30416, AT3G30436, AT3G30711, AT3G30724, AT3G30733, AT3G30790, AT3G31310, AT3G31410, AT3G31420, AT3G31630, AT3G32031, AT3G32040, AT3G32050, AT3G32385, AT3G32387,
AT3G33055, AT3G33058, AT3G33083, AT3G36659, AT3G39935, AT3G41761, AT3G41768, AT3G41979, AT3G42230, AT3G42290, AT3G42300, AT3G42386, AT3G42445, AT3G42540, AT3G42645, AT3G42660, AT3G42800, AT3G43128, AT3G43130, AT3G43500, AT3G43575, AT3G43580, AT3G43583, AT3G43652, AT3G43660,
AT3G43690, AT3G43715, AT3G43740, AT3G43750, AT3G43825, AT3G43826, AT3G43850, AT3G43930, AT3G43970, AT3G43980, AT3G44050, AT3G44060, AT3G44100, AT3G44380, AT3G44710, AT3G44713, AT3G44755, AT3G44770, AT3G44950, AT3G45080, AT3G45220, AT3G45275, AT3G45410, AT3G45555, AT3G45620,
AT3G45900, AT3G45935, AT3G45950, AT3G46240, AT3G46340, AT3G46482, AT3G46570, AT3G46650, AT3G46680, AT3G46710, AT3G46760, AT3G46840, AT3G46890, AT3G47000, AT3G47010, AT3G47040, AT3G47050, AT3G47080, AT3G47160, AT3G47650, AT3G47680, AT3G47830, AT3G47890, AT3G47910, AT3G48020,
AT3G48080, AT3G48120, AT3G48195, AT3G48210, AT3G48400, AT3G48440, AT3G48510, AT3G48550, AT3G48660, AT3G48770, AT3G48800, AT3G48840, AT3G48860, AT3G48980, AT3G49060, AT3G49080, AT3G49190, AT3G49200, AT3G49210, AT3G49220, AT3G49330, AT3G49410, AT3G49480, AT3G49490, AT3G49640,
AT3G49720, AT3G49744, AT3G49790, AT3G49820, AT3G49930, AT3G49950, AT3G49960, AT3G50022, AT3G50150, AT3G50160, AT3G50170, AT3G50180, AT3G50230, AT3G50350, AT3G50370, AT3G50400, AT3G50420, AT3G50570, AT3G50835, AT3G50990, AT3G51070, AT3G51110, AT3G51171, AT3G51238, AT3G51270,
AT3G51280, AT3G51290, AT3G51325, AT3G51340, AT3G51470, AT3G51560, AT3G51632, AT3G51670, AT3G51760, AT3G51890, AT3G51930, AT3G51950, AT3G52003, AT3G52050, AT3G52055, AT3G52120, AT3G52130, AT3G52285, AT3G52360, AT3G52460, AT3G52470, AT3G52480, AT3G52490, AT3G52510, AT3G52605,
AT3G52690, AT3G52710, AT3G52730, AT3G52742, AT3G52760, AT3G52790, AT3G52860, AT3G52870, AT3G52957, AT3G52960, AT3G52990, AT3G53040, AT3G53140, AT3G53190, AT3G53250, AT3G53400, AT3G53402, AT3G53560, AT3G53730, AT3G53820, AT3G53930, AT3G53940, AT3G53950, AT3G53980, AT3G54060,
AT3G54085, AT3G54100, AT3G54130, AT3G54200, AT3G54270, AT3G54290, AT3G54390, AT3G54400, AT3G54450, AT3G54460, AT3G54510, AT3G54570, AT3G54630, AT3G54790, AT3G54930, AT3G54940, AT3G55020, AT3G55050, AT3G55060, AT3G55080, AT3G55230, AT3G55430, AT3G55580, AT3G55600, AT3G55690,
AT3G55710, AT3G55780, AT3G55840, AT3G55910, AT3G55960, AT3G56030, AT3G56060, AT3G56085, AT3G56130, AT3G56140, AT3G56230, AT3G56280, AT3G56360, AT3G56480, AT3G56580, AT3G56740, AT3G56830, AT3G56870, AT3G56890, AT3G56920, AT3G57010, AT3G57020, AT3G57120, AT3G57170, AT3G57280,
AT3G57450, AT3G57470, AT3G57500, AT3G57785, AT3G57830, AT3G57890, AT3G57930, AT3G57980, AT3G57990, AT3G58110, AT3G58260, AT3G58470, AT3G58580, AT3G58590, AT3G58610, AT3G58640, AT3G58670, AT3G58690, AT3G58770, AT3G58830, AT3G58930, AT3G59020, AT3G59052, AT3G59110, AT3G59190,
AT3G59300, AT3G59350, AT3G59460, AT3G59480, AT3G59570, AT3G59580, AT3G59695, AT3G59830, AT3G59840, AT3G59845, AT3G59940, AT3G59980, AT3G60040, AT3G60176, AT3G60245, AT3G60270, AT3G60320, AT3G60328, AT3G60380, AT3G60410, AT3G60440, AT3G60480, AT3G60540, AT3G60670, AT3G60680,
AT3G60750, AT3G60780, AT3G60850, AT3G60897, AT3G60910, AT3G60920, AT3G60930, AT3G60935, AT3G60960, AT3G60965, AT3G60980, AT3G61160, AT3G61170, AT3G61180, AT3G61260, AT3G61320, AT3G61410, AT3G61420, AT3G61490, AT3G61540, AT3G61550, AT3G61670, AT3G61678, AT3G61680, AT3G61690,
AT3G61700, AT3G61770, AT3G61820, AT3G61827, AT3G61930, AT3G61950, AT3G61980, AT3G62010, AT3G62060, AT3G62140, AT3G62200, AT3G62240, AT3G62285, AT3G62360, AT3G62370, AT3G62455, AT3G62570, AT3G62630, AT3G62710, AT3G62725, AT3G62810, AT3G62840, AT3G62890, AT3G62900, AT3G63020,
AT3G63090, AT3G63095, AT3G63290, AT3G63390, AT3G63460, AT3G63480, AT3G63540, AT4G00030, AT4G00225, AT4G00270, AT4G00300, AT4G00350, AT4G00390, AT4G00525, AT4G00590, AT4G00600, AT4G00610, AT4G00750, AT4G00840, AT4G00870, AT4G00890, AT4G01000, AT4G01090, AT4G01150, AT4G01230,
AT4G01270, AT4G01310, AT4G01410, AT4G01650, AT4G01700, AT4G01730, AT4G01810, AT4G01860, AT4G01865, AT4G01910, AT4G01925, AT4G01985, AT4G02040, AT4G02090, AT4G02100, AT4G02120, AT4G02180, AT4G02230, AT4G02480, AT4G02541, AT4G02740, AT4G02820, AT4G03120, AT4G03130, AT4G03160,
AT4G03220, AT4G03340, AT4G03420, AT4G03435, AT4G03460, AT4G03470, AT4G03480, AT4G03505, AT4G03565, AT4G03566, AT4G03600, AT4G03728, AT4G03740, AT4G03820, AT4G03890, AT4G03920, AT4G04120, AT4G04260, AT4G04925, AT4G04940, AT4G04960, AT4G04985, AT4G05040, AT4G05150, AT4G05360,
AT4G05380, AT4G05400, AT4G05475, AT4G05490, AT4G05497, AT4G05616, AT4G05630, AT4G06477, AT4G06487, AT4G06499, AT4G06534, AT4G06550, AT4G06632, AT4G06640, AT4G06700, AT4G06702, AT4G07408, AT4G07460, AT4G07742, AT4G07890, AT4G07933, AT4G07940, AT4G08160, AT4G08220, AT4G08406,
AT4G08550, AT4G08640, AT4G08740, AT4G08830, AT4G08867, AT4G08895, AT4G08949, AT4G09120, AT4G09432, AT4G09490, AT4G09500, AT4G09630, AT4G09700, AT4G09830, AT4G09965, AT4G10070, AT4G10160, AT4G10530, AT4G10550, AT4G10695, AT4G10810, AT4G10895, AT4G10925, AT4G11040, AT4G11200,
AT4G11230, AT4G11300, AT4G11340, AT4G11350, AT4G11400, AT4G11440, AT4G11450, AT4G11670, AT4G11700, AT4G11710, AT4G11745, AT4G11770, AT4G11790, AT4G11870, AT4G11950, AT4G12050, AT4G12100, AT4G12160, AT4G12240, AT4G12270, AT4G12275, AT4G12280, AT4G12290, AT4G12450, AT4G12650,
AT4G12770, AT4G12950, AT4G12980, AT4G13010, AT4G13100, AT4G13110, AT4G13130, AT4G13215, AT4G13370, AT4G13450, AT4G13505, AT4G13550, AT4G13600, AT4G13615, AT4G13710, AT4G13730, AT4G13800, AT4G13820, AT4G14100, AT4G14104, AT4G14170, AT4G14240, AT4G14368, AT4G14403, AT4G14490,
AT4G14500, AT4G14600, AT4G14620, AT4G14622, AT4G14740, AT4G14780, AT4G14819, AT4G14820, AT4G14900, AT4G14905, AT4G14930, AT4G14980, AT4G15070, AT4G15160, AT4G15240, AT4G15390, AT4G15470, AT4G15520, AT4G15630, AT4G15690, AT4G15700, AT4G15715, AT4G15755, AT4G15790, AT4G15885,
AT4G15955, AT4G15960, AT4G16030, AT4G16060, AT4G16155, AT4G16190, AT4G16260, AT4G16330, AT4G16380, AT4G16410, AT4G16447, AT4G16490, AT4G16530, AT4G16540, AT4G16550, AT4G16563, AT4G16670, AT4G16680, AT4G16695, AT4G16720, AT4G16745, AT4G16750, AT4G16790, AT4G16807, AT4G16855,
AT4G16870, AT4G16930, AT4G16970, AT4G16980, AT4G17100, AT4G17200, AT4G17210, AT4G17245, AT4G17250, AT4G17270, AT4G17420, AT4G17430, AT4G17453, AT4G17520, AT4G17620, AT4G17670, AT4G17680, AT4G17765, AT4G17780, AT4G17800, AT4G17810, AT4G17840, AT4G17860, AT4G17950, AT4G18060,
AT4G18250, AT4G18280, AT4G18340, AT4G18380, AT4G18501, AT4G18570, AT4G18650, AT4G18660, AT4G18680, AT4G18692, AT4G18900, AT4G18950, AT4G18970, AT4G19090, AT4G19130, AT4G19150, AT4G19190, AT4G19220, AT4G19390, AT4G19410, AT4G19430, AT4G19450, AT4G19452, AT4G19510, AT4G19580,
AT4G19820, AT4G19930, AT4G19970, AT4G20040, AT4G20310, AT4G20325, AT4G20330, AT4G20430, AT4G20730, AT4G20760, AT4G20880, AT4G21140, AT4G21213, AT4G21250, AT4G21437, AT4G21460, AT4G21500, AT4G21650, AT4G21700, AT4G21740, AT4G21770, AT4G21890, AT4G21903, AT4G21910, AT4G21926,
AT4G22020, AT4G22066, AT4G22120, AT4G22185, AT4G22240, AT4G22320, AT4G22415, AT4G22460, AT4G22505, AT4G22560, AT4G22620, AT4G22770, AT4G22785, AT4G22790, AT4G22810, AT4G22830, AT4G22860, AT4G23000, AT4G23030, AT4G23080, AT4G23330, AT4G23420, AT4G23440, AT4G23490, AT4G23500,
AT4G23530, AT4G23840, AT4G23930, AT4G23970, AT4G24025, AT4G24030, AT4G24050, AT4G24090, AT4G24100, AT4G24140, AT4G24160, AT4G24175, AT4G24231, AT4G24290, AT4G24310, AT4G24480, AT4G24550, AT4G24600, AT4G24644, AT4G24750, AT4G24760, AT4G24780, AT4G24820, AT4G24880, AT4G25070,
AT4G25170, AT4G25250, AT4G25315, AT4G25390, AT4G25433, AT4G25580, AT4G25585, AT4G25620, AT4G25635, AT4G25660, AT4G25680, AT4G25710, AT4G25780, AT4G25790, AT4G25830, AT4G25835, AT4G25890, AT4G25940, AT4G26030, AT4G26095, AT4G26120, AT4G26170, AT4G26210, AT4G26310, AT4G26350,
AT4G26370, AT4G26410, AT4G26450, AT4G26480, AT4G26555, AT4G26670, AT4G26675, AT4G26820, AT4G26830, AT4G26860, AT4G26880, AT4G26910, AT4G27190, AT4G27395, AT4G27415, AT4G27435, AT4G27480, AT4G27530, AT4G27560, AT4G27595, AT4G27610, AT4G27810, AT4G28000, AT4G28020, AT4G28030,
AT4G28100, AT4G28180, AT4G28200, AT4G28230, AT4G28310, AT4G28330, AT4G28350, AT4G28480, AT4G28564, AT4G28811, AT4G28815, AT4G29000, AT4G29020, AT4G29050, AT4G29090, AT4G29103, AT4G29110, AT4G29120, AT4G29310, AT4G29360, AT4G29570, AT4G29580, AT4G29610, AT4G29620, AT4G29630,
AT4G29640, AT4G29680, AT4G29780, AT4G29920, AT4G29950, AT4G29960, AT4G29980, AT4G29990, AT4G30072, AT4G30090, AT4G30260, AT4G30320, AT4G30350, AT4G30400, AT4G30410, AT4G30600, AT4G30680, AT4G30780, AT4G30900, AT4G30940, AT4G30970, AT4G31010, AT4G31080, AT4G31170, AT4G31248,
AT4G31250, AT4G31260, AT4G31430, AT4G31440, AT4G31450, AT4G31460, AT4G31570, AT4G31615, AT4G31650, AT4G31660, AT4G31680, AT4G31740, AT4G31790, AT4G31860, AT4G31890, AT4G31960, AT4G32020, AT4G32030, AT4G32080, AT4G32140, AT4G32205, AT4G32220, AT4G32272, AT4G32285, AT4G32290,
AT4G32340, AT4G32360, AT4G32440, AT4G32460, AT4G32510, AT4G32530, AT4G32600, AT4G32605, AT4G32700, AT4G32750, AT4G32780, AT4G32860, AT4G32910, AT4G32915, AT4G32920, AT4G32950, AT4G32960, AT4G32970, AT4G32990, AT4G33080, AT4G33140, AT4G33170, AT4G33180, AT4G33230, AT4G33290,
AT4G33310, AT4G33370, AT4G33400, AT4G33420, AT4G33440, AT4G33480, AT4G33720, AT4G33760, AT4G33905, AT4G33940, AT4G33945, AT4G33980, AT4G33985, AT4G34035, AT4G34215, AT4G34265, AT4G34310, AT4G34320, AT4G34332, AT4G34380, AT4G34412, AT4G34415, AT4G34480, AT4G34500, AT4G34540,
AT4G34555, AT4G34660, AT4G34750, AT4G34780, AT4G34881, AT4G35070, AT4G35080, AT4G35110, AT4G35120, AT4G35150, AT4G35160, AT4G35170, AT4G35295, AT4G35380, AT4G35510, AT4G35660, AT4G35840, AT4G35940, AT4G35985, AT4G36010, AT4G36032, AT4G36105, AT4G36130, AT4G36170, AT4G36180,
AT4G36195, AT4G36210, AT4G36268, AT4G36520, AT4G36580, AT4G36648, AT4G36680, AT4G36700, AT4G36750, AT4G36791, AT4G36808, AT4G36840, AT4G36850, AT4G36970, AT4G37020, AT4G37100, AT4G37210, AT4G37230, AT4G37280, AT4G37380, AT4G37420, AT4G37483, AT4G37620, AT4G37682, AT4G37690,
AT4G37700, AT4G37895, AT4G38050, AT4G38120, AT4G38215, AT4G38225, AT4G38250, AT4G38340, AT4G38550, AT4G38552, AT4G38640, AT4G38660, AT4G38670, AT4G38700, AT4G38710, AT4G38730, AT4G38780, AT4G38820, AT4G38890, AT4G38900, AT4G39050, AT4G39170, AT4G39230, AT4G39270, AT4G39290,
AT4G39320, AT4G39470, AT4G39560, AT4G39570, AT4G39580, AT4G39670, AT4G39700, AT4G39720, AT4G39790, AT4G39830, AT4G39870, AT4G39955, AT4G40030, AT4G40040, AT4G40065, AT5G01050, AT5G01170, AT5G01175, AT5G01280, AT5G01290, AT5G01320, AT5G01335, AT5G01350, AT5G01670, AT5G01700,
AT5G01715, AT5G01720, AT5G01740, AT5G01760, AT5G01780, AT5G01850, AT5G01870, AT5G01890, AT5G01950, AT5G01970, AT5G01980, AT5G02070, AT5G02220, AT5G02430, AT5G02460, AT5G02530, AT5G02650, AT5G02730, AT5G02850, AT5G02910, AT5G02930, AT5G02980, AT5G03000, AT5G03020, AT5G03030,
AT5G03180, AT5G03350, AT5G03360, AT5G03377, AT5G03430, AT5G03452, AT5G03460, AT5G03495, AT5G03510, AT5G03560, AT5G03620, AT5G03660, AT5G03745, AT5G03858, AT5G03920, AT5G03930, AT5G04010, AT5G04020, AT5G04170, AT5G04310, AT5G04347, AT5G04386, AT5G04520, AT5G04670, AT5G04810,
AT5G04830, AT5G04960, AT5G04970, AT5G05020, AT5G05090, AT5G05190, AT5G05200, AT5G05250, AT5G05280, AT5G05282, AT5G05320, AT5G05330, AT5G05360, AT5G05400, AT5G05450, AT5G05550, AT5G05600, AT5G05795, AT5G05960, AT5G06120, AT5G06270, AT5G06350, AT5G06360, AT5G06380, AT5G06520,
AT5G06540, AT5G06560, AT5G06570, AT5G06700, AT5G06730, AT5G06740, AT5G06750, AT5G07020, AT5G07030, AT5G07080, AT5G07090, AT5G07152, AT5G07215, AT5G07230, AT5G07360, AT5G07420, AT5G07430, AT5G07475, AT5G07572, AT5G07580, AT5G07600, AT5G07640, AT5G07650, AT5G07710, AT5G07730,
AT5G07740, AT5G07760, AT5G07800, AT5G07940, AT5G08230, AT5G08450, AT5G08535, AT5G08540, AT5G08580, AT5G08650, AT5G08670, AT5G08680, AT5G08690, AT5G09240, AT5G09280, AT5G09300, AT5G09390, AT5G09430, AT5G09450, AT5G09480, AT5G09560, AT5G09620, AT5G09710, AT5G09720, AT5G09760,
AT5G09800, AT5G09840, AT5G09850, AT5G10010, AT5G10040, AT5G10120, AT5G10130, AT5G10340, AT5G10410, AT5G10460, AT5G10525, AT5G10540, AT5G10580, AT5G10625, AT5G10680, AT5G10690, AT5G10695, AT5G10700, AT5G10750, AT5G10760, AT5G10820, AT5G10830, AT5G10880, AT5G10890, AT5G11130,
AT5G11230, AT5G11242, AT5G11310, AT5G11475, AT5G11490, AT5G11550, AT5G11570, AT5G11700, AT5G11770, AT5G11930, AT5G11980, AT5G12010, AT5G12043, AT5G12100, AT5G12150, AT5G12220, AT5G12260, AT5G12270, AT5G12360, AT5G12410, AT5G12420, AT5G12440, AT5G12450, AT5G12850, AT5G12880,
AT5G12890, AT5G12910, AT5G12920, AT5G12940, AT5G12980, AT5G13030, AT5G13100, AT5G13130, AT5G13260, AT5G13548, AT5G13560, AT5G13610, AT5G13620, AT5G13720, AT5G13780, AT5G13825, AT5G13830, AT5G13845, AT5G13880, AT5G13970, AT5G14105, AT5G14120, AT5G14210, AT5G14230, AT5G14240,
AT5G14260, AT5G14280, AT5G14290, AT5G14330, AT5G14370, AT5G14440, AT5G14460, AT5G14560, AT5G14580, AT5G14610, AT5G14700, AT5G14730, AT5G14770, AT5G14790, AT5G14850, AT5G14900, AT5G14940, AT5G14990, AT5G15010, AT5G15050, AT5G15060, AT5G15120, AT5G15180, AT5G15190, AT5G15200,
AT5G15340, AT5G15390, AT5G15510, AT5G15520, AT5G15550, AT5G15581, AT5G15670, AT5G15680, AT5G15845, AT5G15853, AT5G15870, AT5G15880, AT5G16120, AT5G16220, AT5G16250, AT5G16360, AT5G16375, AT5G16410, AT5G16420, AT5G16460, AT5G16520, AT5G16590, AT5G16640, AT5G16680, AT5G16720,
AT5G16740, AT5G16930, AT5G16960, AT5G16990, AT5G17080, AT5G17160, AT5G17165, AT5G17250, AT5G17350, AT5G17410, AT5G17500, AT5G17560, AT5G17590, AT5G17680, AT5G17830, AT5G17980, AT5G18030, AT5G18190, AT5G18220, AT5G18540, AT5G18550, AT5G18590, AT5G18600, AT5G18633, AT5G18710,
AT5G18750, AT5G18900, AT5G18990, AT5G19050, AT5G19070, AT5G19090, AT5G19100, AT5G19120, AT5G19230, AT5G19290, AT5G19300, AT5G19350, AT5G19440, AT5G19485, AT5G19570, AT5G19580, AT5G19700, AT5G19740, AT5G19880, AT5G19950, AT5G20000, AT5G20100, AT5G20130, AT5G20200, AT5G20500,
AT5G20560, AT5G20700, AT5G20740, AT5G20820, AT5G20840, AT5G20860, AT5G20870, AT5G20890, AT5G21020, AT5G21050, AT5G21070, AT5G21090, AT5G21105, AT5G21130, AT5G21222, AT5G21900, AT5G21950, AT5G21960, AT5G22020, AT5G22070, AT5G22150, AT5G22200, AT5G22310, AT5G22355, AT5G22400,
AT5G22490, AT5G22560, AT5G22600, AT5G22610, AT5G22690, AT5G22788, AT5G22860, AT5G22870, AT5G22890, AT5G22930, AT5G23155, AT5G23170, AT5G23212, AT5G23330, AT5G23400, AT5G23470, AT5G23540, AT5G23575, AT5G23690, AT5G23850, AT5G23870, AT5G23900, AT5G23930, AT5G23950, AT5G23955,
AT5G24000, AT5G24190, AT5G24240, AT5G24250, AT5G24313, AT5G24318, AT5G24320, AT5G24390, AT5G24430, AT5G24450, AT5G24460, AT5G24500, AT5G24570, AT5G24580, AT5G24600, AT5G24620, AT5G24735, AT5G24840, AT5G24870, AT5G24880, AT5G25240, AT5G25280, AT5G25340, AT5G25400, AT5G25475,
AT5G25550, AT5G25625, AT5G25640, AT5G25800, AT5G25820, AT5G25840, AT5G25990, AT5G26090, AT5G26110, AT5G26130, AT5G26180, AT5G26190, AT5G26200, AT5G26582, AT5G26600, AT5G26622, AT5G26700, AT5G26731, AT5G26790, AT5G26800, AT5G26960, AT5G26990, AT5G27037, AT5G27120, AT5G27190,
AT5G27330, AT5G27560, AT5G27730, AT5G27760, AT5G27870, AT5G27880, AT5G27889, AT5G27900, AT5G27905, AT5G27920, AT5G27950, AT5G27970, AT5G27980, AT5G28085, AT5G28150, AT5G28235, AT5G28237, AT5G28280, AT5G28500, AT5G28635, AT5G28641, AT5G28642, AT5G28910, AT5G28919, AT5G28920,
AT5G28927, AT5G28960, AT5G29210, AT5G31770, AT5G31804, AT5G31821, AT5G32470, AT5G33300, AT5G33382, AT5G33393, AT5G34832, AT5G34839, AT5G34869, AT5G34870, AT5G35145, AT5G35170, AT5G35310, AT5G35460, AT5G35603, AT5G35760, AT5G35930, AT5G35935, AT5G35970, AT5G36160, AT5G36210,
AT5G36228, AT5G36260, AT5G36935, AT5G36937, AT5G37010, AT5G37040, AT5G37145, AT5G37210, AT5G37270, AT5G37450, AT5G37490, AT5G37520, AT5G37760, AT5G37790, AT5G37840, AT5G37950, AT5G38030, AT5G38197, AT5G38220, AT5G38314, AT5G38400, AT5G38437, AT5G38610, AT5G38680, AT5G38710,
AT5G38780, AT5G38870, AT5G38990, AT5G39380, AT5G39470, AT5G39880, AT5G39990, AT5G40000, AT5G40060, AT5G40150, AT5G40250, AT5G40270, AT5G40470, AT5G40510, AT5G40710, AT5G40880, AT5G40920, AT5G41100, AT5G41320, AT5G41460, AT5G41590, AT5G41620, AT5G41670, AT5G41760, AT5G41770,
AT5G41774, AT5G41800, AT5G41900, AT5G41920, AT5G41940, AT5G41950, AT5G42060, AT5G42110, AT5G42146, AT5G42203, AT5G42250, AT5G42330, AT5G42440, AT5G42460, AT5G42490, AT5G42610, AT5G42620, AT5G42655, AT5G42660, AT5G42670, AT5G42730, AT5G42880, AT5G42950, AT5G42960, AT5G43020,
AT5G43040, AT5G43100, AT5G43120, AT5G43196, AT5G43660, AT5G43770, AT5G43800, AT5G43870, AT5G43950, AT5G44220, AT5G44350, AT5G44360, AT5G44500, AT5G44580, AT5G44920, AT5G45113, AT5G45120, AT5G45200, AT5G45240, AT5G45290, AT5G45470, AT5G45520, AT5G45573, AT5G45580, AT5G45630,
AT5G45640, AT5G45660, AT5G45690, AT5G45700, AT5G45760, AT5G45990, AT5G46040, AT5G46070, AT5G46160, AT5G46170, AT5G46530, AT5G46580, AT5G46730, AT5G47050, AT5G47160, AT5G47180, AT5G47190, AT5G47210, AT5G47400, AT5G47420, AT5G47455, AT5G47490, AT5G47590, AT5G47635, AT5G47740,
AT5G47800, AT5G47860, AT5G47900, AT5G47950, AT5G48205, AT5G48320, AT5G48335, AT5G48370, AT5G48385, AT5G48430, AT5G48470, AT5G48500, AT5G48550, AT5G48575, AT5G48605, AT5G48655, AT5G48710, AT5G48730, AT5G48760, AT5G48980, AT5G49050, AT5G49130, AT5G49170, AT5G49350, AT5G49400,
AT5G49420, AT5G49440, AT5G49525, AT5G49555, AT5G49665, AT5G49680, AT5G49690, AT5G49710, AT5G49760, AT5G49770, AT5G49780, AT5G50030, AT5G50140, AT5G50150, AT5G50315, AT5G50350, AT5G50360, AT5G50410, AT5G50450, AT5G50740, AT5G50780, AT5G50830, AT5G50890, AT5G50900, AT5G50940
